Therapeutic Target Database, literature-reported target

Drugs by highest clinical status
Investigative: ISIS 29202; ISIS 29136; ISIS 29112; ISIS 29161; ISIS 29200; ISIS 29135; ISIS 29177; ISIS 29160; ISIS 29176; ISIS 29159; ISIS 29201; ISIS 29137; ISIS 29155; ISIS 29178; ISIS 29138; ISIS 29139; ISIS 29156; ISIS 29154; SB-747651A (inhibitor)

Function: AKT3 is one of 3 closely related serine/threonine-protein kinases (AKT1, AKT2 and AKT3) called the AKT kinase, and which regulate many processes including metabolism, proliferation, cell survival, growth and angiogenesis. This is mediated through serine and/or threonine phosphorylation of a range of downstream substrates. Over 100 substrate candidates have been reported so far, but for most of them, no isoform specificity has been reported. AKT3 is the least studied AKT isoform. It plays an important role in brain development and is crucial for the viability of malignant glioma cells. AKT3 isoform may also be the key molecule in up-regulation and down-regulation of MMP13 via IL13. Required for the coordination of mitochondrial biogenesis with growth factor-induced increases in cellular energy demands. Down-regulation by RNA interference reduces the expression of the phosphorylated form of BAD, resulting in the induction of caspase-dependent apoptosis.
EC number: EC 2.7.11.1
Class: mRNA target
Synonyms: STK-2 (mRNA); RAC-PK-gamma (mRNA); Protein kinase B gamma (mRNA); Protein kinase Akt-3 (mRNA); PKBG (mRNA); PKB gamma (mRNA)
Gene: AKT3
Target: AKT3 messenger RNA (AKT3 mRNA)
